Organism: Rattus norvegicus
Source: Gene Ontology annotations
Aspect: biological process
Evidence codes: IMP mutant phenotype; ISO sequence orthology

Genes annotated directly (4):
- Tnc (tenascin C): involved in, IMP PMID:16928692
- Shh (sonic hedgehog signaling molecule): acts upstream of or within, ISO
- Fgf10 (fibroblast growth factor 10): acts upstream of or within, ISO
- Tmtc3 (transmembrane O-mannosyltransferase targeting cadherins 3): acts upstream of or within, ISO

GO term: bud outgrowth involved in lung branching
The process in which a region of the lung epithelium initiates an outgrowth.
Identifier: GO:0060447
Synonyms: bud formation involved in lung branching
Parent terms: is a branch elongation of an epithelium; part of epithelial tube branching involved in lung morphogenesis
